# 2-HYDROXYETHYL METHACRYLATE

Organism: Homo sapiens
Source: DSigDB
Evidence: text mining of abstracts

Genes named with it (8):
- SLC25A16 (solute carrier family 25 member 16): PMID 20518556, 22087876, 23567486, 20573318, 22886489
- F8 (coagulation factor VIII): PMID 21531426, 20379006, 24741340, 20518556, 24948370, 21664120
- ALB (albumin): PMID 21678957, 24151195, 23829458, 23110360, 20417319, 24528406
- IL6 (interleukin 6): PMID 22229269, 21726292, 21726292, 21899564, 21899564
- TRAPPC9 (trafficking protein particle complex subunit 9): PMID 21678957, 21104321, 22687287, 24060927, 23734705, 20575552
- GTF2A1L (general transcription factor IIA subunit 1 like): PMID 23170812, 24993067, 22852369, 20557084, 23954672, 22404147
- HBB (hemoglobin subunit beta): PMID 23110360, 20493786, 24528406, 20471333, 24113826
- LYZ (lysozyme): PMID 24268226, 20176462, 22052836, 20417319, 20493786, 22414148
